# immunodeficiency 58

Organism: Homo sapiens
Source: Rat Genome Database disease ontology annotations
Evidence codes: IAGP association of genotype and phenotype

A combined T cell and B cell immunodeficiency characterized by defective T-cell function with decreased Treg cells and deficient CD3/CD28 costimulation responses in both CD4+ and CD8+ T cells, variable impairment in B-cell function, early-onset skin lesions, recurrent respiratory infections or allergies, and chronic persistent infections that has material basis in homozygous or compound heterozygous mutation in the CARMIL2 gene on chromosome 16q22.1.

Genes annotated directly (1):
- CARMIL2 (capping protein regulator and myosin 1 linker 2): IAGP from ClinVar; IAGP from OMIM; IAGP from ClinVar PMID:16199547; 3 more

Identifier: DOID:0111984
Synonyms: IMD58; severe combined immunodeficiency due to CARMIL2 deficiency
Parent terms: is a autosomal recessive disease; is a combined T cell and B cell immunodeficiency
